GO term: regulation of septum digestion after cytokinesis
Species: Aspergillus nidulans FGSC A4
Database: Gene Ontology annotations
Description: Any process that modulates the rate, frequency or extent of the process of physically separating the septal cell wall material by enzymatic digestion, that occurs after daughter cells are separated by cytokinesis.
Identifier: GO:0010590
Synonyms: regulation of mitotic cytokinetic cell separation
Parent terms: is a regulation of cellular process
Regulates: regulates septum digestion after cytokinesis
Aspect: biological process
Evidence codes: IEA electronic annotation

Genes annotated directly (1):
- rho3 (Rho family GTPase RHO3): involved in, IEA
